# laropiprant

Organism: Homo sapiens
Source: DrugCentral

Targets (8):
- PTGFR (prostaglandin F receptor): pKi 5; gpcr
- PTGDR (prostaglandin D2 receptor): antagonist; mechanism of action; pKd 10.52; gpcr
- PTGIR (prostaglandin I2 receptor): pKi 5.18; gpcr
- TBXA2R (thromboxane A2 receptor): pKi 8.53; gpcr
- PTGER3 (prostaglandin E receptor 3): pKi 6.05; gpcr
- PTGER2 (prostaglandin E receptor 2): pKi 6.87; gpcr
- PTGER1 (prostaglandin E receptor 1): pKi 5.94; gpcr
- PTGDR2 (prostaglandin D2 receptor 2): pKi 6.13; gpcr
